Organism: Xenopus laevis
Source: Gene Ontology annotations
Aspect: biological process
Evidence codes: IEA electronic annotation

Genes annotated directly (2):
- gusb.L (glucuronidase beta L homeolog): acts upstream of or within, IEA
- gusb.S (glucuronidase beta S homeolog): acts upstream of or within, IEA

GO term: hyaluronan catabolic process
The chemical reactions and pathways resulting in the breakdown of hyaluronan, the naturally occurring anionic form of hyaluronic acid. Hyaluronan is a type of non-sulfated glycosaminoglycan composed of the repeating disaccharide unit beta(1,4)-D-glucuronic acid-beta(1,3)-N-acetyl-D-glucosamine.
Identifier: GO:0030214
Synonyms: hyaluronan breakdown; hyaluronan catabolism; hyaluronan degradation
Parent terms: is a glycosaminoglycan catabolic process; is a hyaluronan metabolic process
